# acute myeloid leukemia

Organism: Saccharomyces cerevisiae S288C
Source: Alliance of Genome Resources disease annotations
Evidence codes: IEA electronic annotation; IMP mutant phenotype; ISS sequence or structural similarity

A myeloid leukemia that is characterized by the rapid growth of abnormal white blood cells that accumulate in the bone marrow and interfere with the production of normal blood cells.

Associated genes (36):
- DAL80 (Dal80p): implicated via orthology, IEA based on GATA2 (Hsa) | marker via orthology, IEA based on GATA2 (Hsa)
- IRA2 (Ras GTPase activating protein IRA2): implicated via orthology, IEA based on NF1 (Hsa) | marker via orthology, IEA based on NF1 (Hsa)
- IDP1 (isocitrate dehydrogenase (NADP(+)) IDP1): implicated via orthology, IEA based on IDH1 (Hsa)
- NPL3 (mRNA-binding protein NPL3): marker via orthology, IEA based on SRSF4 (Hsa)
- TRE2 (putative zinc metalloprotease): marker via orthology, IEA based on TFR2 (Hsa)
- ADP1 (putative ATP-dependent permease ADP1): marker via orthology, IEA based on ABCG2 (Hsa)
- TRE1 (Tre1p): marker via orthology, IEA based on TFR2 (Hsa)
- VPS70 (putative zinc metalloprotease): marker via orthology, IEA based on TFR2 (Hsa)
- YAP1801 (Yap1801p): implicated via orthology, IEA based on PICALM (Hsa)
- TOP2 (DNA topoisomerase 2): implicated, IMP PMID:29034209; ISS based on TOP2B (Hsa) PMID:29034209
- MET13 (methylenetetrahydrofolate reductase (NAD(P)H) MET13): implicated via orthology, IEA based on MTHFR (Hsa)
- HSH155 (U2 snRNP complex subunit HSH155): implicated, IMP PMID:32320410; ISS based on SF3B1 (Hsa) PMID:32320410
- BAS1 (Bas1p): implicated via orthology, IEA based on Mybl2 (Mmu)
- MET12 (methylenetetrahydrofolate reductase (NAD(P)H) MET12): implicated via orthology, IEA based on MTHFR (Hsa)
- EST2 (telomerase reverse transcriptase): implicated via orthology, IEA based on TERT (Hsa) | marker via orthology, IEA based on TERT (Hsa)
- PGI1 (glucose-6-phosphate isomerase): marker via orthology, IEA based on GPI (Hsa)
- GLR1 (glutathione-disulfide reductase GLR1): marker via orthology, IEA based on GSR (Hsa)
- NUP145 (nucleocytoplasmic transporter NUP145): implicated, IMP PMID:29034209; ISS based on NUP98 (Hsa) PMID:29034209
- PLC1 (phosphatidylinositol phospholipase C): marker via orthology, IEA based on PLCB1 (Hsa)
- YAP1802 (Yap1802p): implicated via orthology, IEA based on PICALM (Hsa)
- GAT1 (Gat1p): implicated via orthology, IEA based on GATA2 (Hsa) | marker via orthology, IEA based on GATA1 (Hsa), GATA2 (Hsa); IEA based on GATA2 (Hsa)
- RAD10 (DNA repair protein RAD10): implicated via orthology, IEA based on ERCC1 (Hsa)
- HMX1 (Hmx1p): marker via orthology, IEA based on Hmox1 (Rno)
- APC2 (anaphase promoting complex subunit 2): marker via orthology, IEA based on ANAPC2 (Hsa)
- PRP8 (U4/U6-U5 snRNP complex subunit PRP8): implicated, ISS based on PRPF8 (Hsa) PMID:24781015
- CDC21 (thymidylate synthase): implicated via orthology, IEA based on TYMS (Hsa)
- IDP2 (isocitrate dehydrogenase (NADP(+)) IDP2): implicated via orthology, IEA based on IDH1 (Hsa), IDH2 (Hsa)
- IRA1 (GTPase-activating protein IRA1): marker via orthology, IEA based on NF1 (Hsa) | implicated via orthology, IEA based on NF1 (Hsa)
- SOD2 (superoxide dismutase SOD2): marker via orthology, IEA based on SOD2 (Hsa) | implicated via orthology, IEA based on SOD2 (Hsa)
- GZF3 (Gzf3p): implicated via orthology, IEA based on GATA2 (Hsa) | marker via orthology, IEA based on GATA2 (Hsa); IEA based on GATA1 (Hsa), GATA2 (Hsa)
- FAA2 (medium-chain fatty acid-CoA ligase FAA2): implicated via orthology, IEA based on ACSL6 (Hsa)
- CTS2 (putative chitinase): marker via orthology, IEA based on CHI3L1 (Hsa)
- YCF1 (ATP-binding cassette glutathione S-conjugate transporter YCF1): marker via orthology, IEA based on ABCC3 (Hsa)
- RAD3 (TFIIH/NER complex ATP-dependent 5'-3' DNA helicase subunit RAD3): implicated via orthology, IEA based on ERCC2 (Hsa)
- IDP3 (isocitrate dehydrogenase (NADP(+)) IDP3): implicated via orthology, IEA based on IDH1 (Hsa), IDH2 (Hsa)
- GTT2 (glutathione transferase GTT2): implicated via orthology, IEA based on GSTT1 (Hsa)

Further genes annotated to more specific terms (3):
- CUP9 (Cup9p)
- GUA1 (GMP synthase (glutamine-hydrolyzing))
- ULP2 (SUMO protease ULP2)

Identifier: DOID:9119
Synonyms: acute myeloblastic leukaemia; acute myeloblastic leukemia; acute myeloblastic leukemias; Acute Myelocytic Leukemia; Acute Myelocytic Leukemias; acute myelogenous leukaemia
Parent terms: is a myeloid leukemia
Child terms with annotated genes: acute promyelocytic leukemia (3); acute myelomonocytic leukemia (1); acute megakaryocytic leukemia (3)
